# nimesulide

Organism: Homo sapiens
Source: Harmonizome dataset CTD Gene-Chemical Interactions
Set type: chemical
Association: gene-chemical associations by manual literature curation
Measurement: association by literature curation

Genes (70):
- SELE (selectin E)
- TYR (tyrosinase)
- CAV1 (caveolin 1)
- PPARD (peroxisome proliferator activated receptor delta)
- JUN (Jun proto-oncogene, AP-1 transcription factor subunit)
- PSEN2 (presenilin 2)
- PTGS2 (prostaglandin-endoperoxide synthase 2)
- MMP9 (matrix metallopeptidase 9)
- BID (BH3 interacting domain death agonist)
- GPX1 (glutathione peroxidase 1)
- PARP1 (poly(ADP-ribose) polymerase 1)
- SI (sucrase-isomaltase)
- EDN1 (endothelin 1)
- RELA (RELA proto-oncogene, NF-kB subunit)
- CXCL8 (C-X-C motif chemokine ligand 8)
- CCL2 (C-C motif chemokine ligand 2)
- MKI67 (marker of proliferation Ki-67)
- SOD2 (superoxide dismutase 2)
- PPARA (peroxisome proliferator activated receptor alpha)
- ITGA5 (integrin subunit alpha 5)
- KNG1 (kininogen 1)
- MAPK9 (mitogen-activated protein kinase 9)
- BAX (BCL2 associated X, apoptosis regulator)
- CYP19A1 (cytochrome P450 family 19 subfamily A member 1)
- CTNNB1 (catenin beta 1)
- SULT1A1 (sulfotransferase family 1A member 1)
- KCNH2 (potassium voltage-gated channel subfamily H member 2)
- PRKCE (protein kinase C epsilon)
- PPARG (peroxisome proliferator activated receptor gamma)
- LCT (lactase)
- GSK3B (glycogen synthase kinase 3 beta)
- SLC2A4 (solute carrier family 2 member 4)
- SP1 (Sp1 transcription factor)
- BIRC5 (baculoviral IAP repeat containing 5)
- IL6 (interleukin 6)
- ABCG2 (ATP binding cassette subfamily G member 2 (JR blood group))
- CDKN1A (cyclin dependent kinase inhibitor 1A)
- MAPK1 (mitogen-activated protein kinase 1)
- BCL2 (BCL2 apoptosis regulator)
- VCAM1 (vascular cell adhesion molecule 1)
- CASP9 (caspase 9)
- NFE2L2 (NFE2 like bZIP transcription factor 2)
- NGF (nerve growth factor)
- IFNG (interferon gamma)
- MPO (myeloperoxidase)
- CAT (catalase)
- H2AX (H2A.X variant histone)
- ICAM1 (intercellular adhesion molecule 1)
- TAC1 (tachykinin precursor 1)
- F2 (coagulation factor II, thrombin)
- BAK1 (BCL2 antagonist/killer 1)
- SELL (selectin L)
- MAPK3 (mitogen-activated protein kinase 3)
- VEGFC (vascular endothelial growth factor C)
- CDKN1B (cyclin dependent kinase inhibitor 1B)
- PTGES (prostaglandin E synthase)
- AREG (amphiregulin)
- CEBPA (CCAAT enhancer binding protein alpha)
- CCNA2 (cyclin A2)
- CNR1 (cannabinoid receptor 1)
- IL1B (interleukin 1 beta)
- TNF (tumor necrosis factor)
- CASP3 (caspase 3)
- ABCB1 (ATP binding cassette subfamily B member 1)
- PTGS1 (prostaglandin-endoperoxide synthase 1)
- VEGFA (vascular endothelial growth factor A)
- CASP8 (caspase 8)
- IL1A (interleukin 1 alpha)
- DDIT3 (DNA damage inducible transcript 3)
- NOS2 (nitric oxide synthase 2)

Link: http://ctdbase.org/detail.go?type=chem&acc=C012655
